Gene list: mitochondrial protein processing (GO:0034982)
Species: Danio rerio
Database: FishEnrichr library GO Biological Process 2018
Set type: genes annotated to a Gene Ontology biological process

Genes (10):
afg3l2, immp1l, immp2l, mipepa, oma1, pmpca, si:ch1073-174d20, si:ch73-1a9, uqcrc2a, uqcrc2b
